Organism: Mus musculus
Source: Rat Genome Database disease ontology annotations
Evidence codes: IAGP association of genotype and phenotype; ISO sequence orthology

Genes annotated directly (1):
- Aga (aspartylglucosaminidase): IAGP from MouseDO; ISO from CTD; ISO from OMIM; 1 more

Disease: aspartylglucosaminuria
A lysosomal storage disease that is characterized by delayed speech at 2-3 years of age, has material basis in mutations in the AGA gene that result in the absence or shortage of the aspartylglucosaminidase enzyme in lysosomes, preventing the normal breakdown of glycoproteins.
Identifier: DOID:0050461
Synonyms: AGA deficiencies; AGA deficiency; AGU; aspartylglucosamidase (AGA) deficiency; aspartylglucosamidase deficiencies; aspartylglucosamidase deficiency
Parent terms: is a lysosomal storage disease
